# thrombocythemia 2

Organism: Homo sapiens
Source: GenCC gene-disease validity submissions

Genes (1):
- MPL (MPL proto-oncogene, thrombopoietin receptor): definitive (autosomal dominant, Ambry Genetics); definitive (autosomal dominant, ClinGen) PMID:7529061 PMID:8521814; strong (autosomal dominant, Genomics England PanelApp); strong (autosomal dominant, Labcorp Genetics (formerly Invitae)) PMID:19483125 PMID:23351976; 2 more

Identifier: MONDO:0011173
